Transcription factor: MGA (MAX dimerization protein MGA)
Species: Homo sapiens
Database: ChEA3 tissue library, colon
Content: genes co-expressed with the factor in samples of this tissue

Co-expressed genes (300):
BDP1, ALMS1, ZZZ3, BRWD1, ARID2, RIF1, CEP295, PHF3, USP34, PCM1, MYO9A, CPLANE1, PPP1R9A, PHIP, LRBA, UBR5, MDN1, ATRX, BPTF, AQR, ZBED6, UBE3A, KDM5A, ERCC6L2, CENPC,
SHPRH, ATR, NHLRC2, MYCBP2, TPR, MKLN1, RAPGEF6, RALGAPA1, DICER1, ZFYVE16, TRIM33, SMG1, CLASP2, ZNF460, RO60, PBRM1, CEP290, CEP350, TRPM7, AFG2A, UBN2, ZNF644, BIRC6, SPICE1, USP24,
BRCA2, VWA8, ZNF292, BAZ2B, CSPP1, RANBP2, VPS13A, NF1, ICE2, ASH1L, ZGRF1, SYNE2, TUT4, ATAD5, NAA25, MIS18BP1, CEP192, ZNF451, SCAF8, CCDC66, WDFY3, SETX, LRRC37A4P, MED13, HELZ,
ZNF407, UBR1, LCORL, ZNF587B, ZNF236, RBM15, ERCC6, ZBTB37, SLK, RICTOR, NBAS, SCLT1, CHD1, SENP6, PCNX4, INVS, BTAF1, CLOCK, BOD1L1, FAT1, ZNF121, RAB3GAP2, VPS13B, ZNF780B, FBXO22,
THADA, MCM9, NEMF, ASCC3, SLF2, MLH3, PIK3C3, CHD7, GPR22, TTC21B, RNF169, BRAF, CCDC171, VIRMA, CEP97, ANKRD36C, KNL1, STK3, SCAF11, INTS6, BCAS3, BLTP1, TBL1XR1, SMG1P3, ZNG1A,
NSD1, ARHGEF12, MPHOSPH9, TASOR2, TMEM161B, ZNF594, DMXL2, CHD6, ANGEL2, FBXL4, STXBP4, PTPN4, CHD2, ANKRD36B, VPS8, PFN1P2, SMG1P1, N4BP2, ATM, CLDN20, ASB14, ZNF252P, BRIP1, HELLS, USP25,
POLK, MCM8, KIAA1958, ZCCHC4, AC092881.1, CRYBG3, ZNF782, PPIP5K2, CEP135, LRP6, KIF20B, G2E3, FER, RSRC1, TNKS, SMC6, MTR, SREK1, PAXBP1, DZIP3, KRR1, DMXL1, MBTD1, AC026348.1, SMARCAD1,
SMC5, UBA6, ATAD2B, ZNF623, GAPVD1, TTF2, SNX13, ZBTB41, CDC73, SBF2, AHCTF1, HERC2, NIPBL, INSYN2A, ANAPC1, RAD50, ARIH1, PIGFP2, GPATCH2, SRBD1, TNRC6B, HECTD1, AC002543.2, DDI2, PCF11,
ANKRD36, CHD9, RC3H2, KNTC1, VCPIP1, PCNX1, VPS13C, PAXIP1, ANKRD26, SPINK9, CEP57L1, PHF20L1, PIAS2, ARID1B, MED13L, DYNC1H1, RGPD8, CAND1, ANKRD17, PHF14, AHI1, RUFY2, SMAD2, RBSN, ASPM,
RBL1, RBM26, CEP128, EDRF1, RP11-33B1.1, SMCHD1, PIKFYVE, FBXW7, ZNF484, LARP1B, HERC1, DGKH, U2SURP, RBM41, JMJD1C, DST, BRCA1, SLC60A2, TASOR, TBC1D32, DNAJB14, ARAP2, PTAR1, CRYZP1, DNAH6,
RSF1, RANBP17, BMPR1A, WRN, PATJ, RP11-162G10.1, KRABD5, USP37, TAS2R43, ZNF207, WAPL, MEGF11, THOC2, ADGRV1, BCLAF1, CHRNG, USP33, CEP162, CEP78, AC159540.14, MMS22L, POLQ, LRRTM2, GRIN2B, RP11-1264N5.1,
HSPD1P11, TRIP11, LTN1, NKTR, TFDP2, TLK2, PDS5A, CWF19L2, ZNF680, TP53BP1, PRR14L, RP11-174F8.1, IREB2, SLC25A14P1, MYSM1, PIK3C2A, MRE11, REV1, FAM204A, EIF2AK2, RAD54L2, OTULIN, MACF1, ETF1P2, ZMYM1
